Organism: Caenorhabditis elegans
Source: Gene Ontology annotations
Aspect: molecular function
Evidence codes: IBA biological aspect of ancestor; IDA direct assay; IEA electronic annotation

Genes annotated directly (7):
- C07H6.2 (E3 ubiquitin-protein ligase PPP1R11): enables, IEA
- F46H5.2 (Protein kinase domain-containing protein): enables, IEA; IBA
- F55C10.5 (Protein phosphatase 1 regulatory subunit 14B): enables, IBA
- K10H10.7 (Protein phosphatase 1 regulatory subunit 11): enables, IEA
- rcan-1 (Calcipressin-like protein): enables, IDA PMID:12684004
- sut-6 (FHA domain-containing protein): enables, IBA
- ZK945.8 (PPP1R11/YPI1 family protein): enables, IEA

GO term: protein serine/threonine phosphatase inhibitor activity
Binds to and stops, prevents or reduces the activity of a serine/threonine protein phosphatase, an enzyme that catalyzes the reaction: protein serine/threonine phosphate + H2O = protein serine/threonine + phosphate.
Identifier: GO:0004865
Parent terms: is a protein phosphatase inhibitor activity
